Cell type: Neuroectodermal cell, Embryonic stem cell
Species: Mus musculus
Database: CellMarker 2.0
Papers: Reconstruction of dynamic regulatory networks reveals signaling-induced topology changes associated with germ layer specification. Stem cell reports 2022 (PMID 35090587)
Tissue: Embryonic stem cell
Condition: normal

Marker genes (6):
- Crabp1 (cellular retinoic acid binding protein I): experiment (PMID 35090587)
- En2 (engrailed 2): experiment (PMID 35090587)
- Hoxb9 (homeobox B9): experiment (PMID 35090587)
- Sox1 (SRY (sex determining region Y)-box 1): experiment (PMID 35090587)
- Tubb3 (tubulin, beta 3 class III): experiment (PMID 35090587)
- Zic5 (zinc finger protein of the cerebellum 5): experiment (PMID 35090587)
